Familial Atrial Fibrillation 17
Rattus norvegicus, Rat Genome Database disease ontology annotations

Identifier: DOID:9002990
Synonyms: ATFB17
Parent terms: is a familial atrial fibrillation; is a long QT syndrome 10
Evidence codes: ISO sequence orthology

Genes annotated directly (1):
- Scn4b (sodium voltage-gated channel beta subunit 4): ISO from ClinVar
